Organism: Mus musculus
Source: Mouse Genome Informatics, Mammalian Phenotype annotations of single-gene genotypes

Genes whose perturbation gives this phenotype (28):
- Mpz (myelin protein zero): Mpz<tm1Msch>/Mpz<tm1Msch> PMID:1384988; Mpz<tm3.1Wra>/Mpz<tm3.1Wra> PMID:22689911; Mpz<tm3.1Wra>/Mpz<+> PMID:22689911
- Prx (periaxin): Prx<tm1Brp>/Prx<tm1Brp> PMID:15356632; Prx<tm2.1Brp>/Prx<tm2.1Brp> PMID:23022068
- Sh3tc2 (SH3 domain and tetratricopeptide repeats 2): Sh3tc2<m1J>/Sh3tc2<m1J> PMID:28355569
- Lpin1 (lipin 1): Lpin1<fld>/Lpin1<fld> PMID:2050689
- Sox10 (SRY (sex determining region Y)-box 10): Sox10<tm5Weg>/Sox10<tm5Weg> PMID:17699610; Sox10<tm4Weg>/Sox10<tm4Weg> PMID:17699610; Sox10<Dom>/Sox10<Dom> PMID:11156606
- Gjb1 (gap junction protein, beta 1): Gjb1<tm1Kwi>/Gjb1<tm1Kwi> PMID:9700485; Gjb1<tm1Kwi>/Y PMID:9700485; Gjb1<tm1Kwi>/Gjb1<tm1Kwi> PMID:9169515; 2 more
- Chst14 (carbohydrate sulfotransferase 14): Chst14<tm1.1Msch>/Chst14<tm1.1Msch> PMID:23360803
- Mag (myelin-associated glycoprotein): Mag<tm1Mtg>/Mag<tm1Mtg> PMID:7539694
- L1cam (L1 cell adhesion molecule): L1cam<tm1Mtei>/Y PMID:9354804
- Il6st (interleukin 6 signal transducer): Il6st<tm1Wme>/Il6st<tm1Wme> PMID:9815272
- Arsa (arylsulfatase A): Arsa<tm1Gie>/Arsa<tm1Gie> PMID:8962139
- Abcd1 (ATP-binding cassette, sub-family D member 1): Abcd1<tm1Kds>/Abcd1<tm1Kds> PMID:11875044
- Lpar1 (lysophosphatidic acid receptor 1): Lpar1<tm1Jch>/Lpar1<tm1Jch> PMID:11087877
- Lama2 (laminin, alpha 2): Lama2<dy>/Lama2<dy> PMID:6831246
- Pou3f1 (POU domain, class 3, transcription factor 1): Pou3f1<tm1Mejr>/Pou3f1<tm2.1Mejr> PMID:12782656
- Lgi4 (leucine-rich repeat LGI family, member 4): Lgi4<tm1Sjm>/Lgi4<tm1Sjm> PMID:21068328
- Pmp22 (peripheral myelin protein 22): Pmp22<tm1Lnot>/Pmp22<tm1Lnot> PMID:16436605; Pmp22<Tr>/Pmp22<+> PMID:3388045; Pmp22<Tr-J>/? PMID:6313869; 9 more
- Cldn19 (claudin 19): Cldn19<tm1Sts>/Cldn19<tm1Sts> PMID:15883201
- Egr2 (early growth response 2): Egr2<tm1Pch>/Egr2<tm1Pch> PMID:7935840; Egr2<tm1Jmi>/Egr2<tm1Jmi> PMID:15695336; Egr2<tm2Jmi>/Egr2<tm2Jmi> PMID:19244508
- Dst (dystonin): Dst<Tg4>/Dst<Tg4> PMID:9570777; Dst<dt-27J>/Dst<dt-27J> PMID:9570777; Dst<dt-27J>/Dst<+> PMID:9570777; 1 more
- Ighmbp2 (immunoglobulin mu DNA binding protein 2): Ighmbp2<nmd-2J>/Ighmbp2<nmd-2J> PMID:15269181
- Adam22 (a disintegrin and metallopeptidase domain 22): Adam22<tm1Sag>/Adam22<tm1Sag> PMID:15876356
- Chat (choline O-acetyltransferase): Chat<tm1.1Jrs>/Chat<tm1.1Jrs> PMID:12441053
- Adgrg6 (adhesion G protein-coupled receptor G6): Adgrg6<tm1Lex>/Adgrg6<tm1Lex> PMID:21613327
- Basp1 (brain abundant, membrane attached signal protein 1): Basp1<tm1Crni>/Basp1<tm1Crni> PMID:10871284
- Psap (prosaposin): Psap<tm2Suz>/Psap<tm2Suz> PMID:11371512; Psap<tm1Suz>/Psap<tm1Suz> PMID:9678511
- Scarb2 (scavenger receptor class B, member 2): Scarb2<tm1Psa>/Scarb2<tm1Psa> PMID:12620969
- Large1 (LARGE xylosyl- and glucuronyltransferase 1): Large1<enr-Tg(MbpReg)36Pop>/Large1<enr-Tg(MbpReg)36Pop> PMID:7472477; Large1<enr-Tg(MbpReg)36Pop>/Large1<+> PMID:7472477

Further genes annotated to more specific terms (10):
Dhtkd1 Erbb2 Erbb3 Hspg2 Lama4 Lamc1 Ngfr Nrg1 Pex10 Serpine2

Phenotype: abnormal Schwann cell morphology
any structural anomaly of the cells which form the insulating myelin sheaths of peripheral axons
Identifier: MP:0001106
Parent terms: is a abnormal PNS glial cell morphology
Child terms with annotated genes: decreased Schwann cell number (9); abnormal Schwann cell precursor morphology (3); increased Schwann cell number (6)
